Set: superficial stratum of ERCx (cortical plate/marginal zone)
Species: Mus musculus (genes given as human orthologs)
Database: Harmonizome dataset Allen Brain Atlas Adult Mouse Brain Tissue Gene Expression Profiles
Set type: tissue
Association: gene-tissue associations by differential expression of gene across tissues
Measurement: gene expression by in situ hybridization

High expression (801):
PODNL1, PGAM5, UIMC1, PIM2, URI1, LLGL2, NPM2, GORASP1, LIMA1, AFDN, ECD, HMCES, HNRNPUL2, MDFIC, ZNF236, NDEL1, COPZ2, DR1, TAF9, ASGR1, CDH2, MMADHC, CPPED1, RSPO2, MAP2K4,
MYCT1, GTF2H4, ANKEF1, CD44, CBY3, RNF10, VPS26A, MACO1, PDE4A, TMEM247, ANXA7, SBDS, NPPC, TCEAL6, CNPY3, PRPF39, PURB, SLC4A10, PSMD3, MAPK14, TVP23B, NR4A2, ARFGAP3, PSMC3, UTP14A,
MYL6, BNIP3L, C8orf34, DPM2, GTF3C1, PHF10, IFT38, PCLAF, MSTN, GMIP, TBCCD1, EFL1, POU2AF3, TMEM38A, GPR61, SRP14, AKIRIN1, PIK3AP1, SFXN3, RCVRN, CCDC148, TIMM8B, TNNT3, C1orf116, NUDT14,
MUCL3, USP7, HOOK2, USP13, HSH2D, ARID4B, TRPC5, MAPK7, DNASE2B, WASHC3, CNRIP1, A1CF, GSK3B, ATP5F1D, CD40, TOPORS, NLGN2, JAG2, ARFIP2, GRM2, RXFP1, ROS1, DDX51, SLC35A4, LACC1,
RBFOX2, CNBD2, SLC52A2, UBIAD1, EEIG1, SUGCT, METRNL, SP7, ZNF648, LYSMD4, LHX2, MOB1A, CNEP1R1, CHRD, CDH20, NOTUM, ANKRD26, PPP4R3B, GJB2, FCMR, BNIP1, PPP1R15B, TRPS1, EMC4, BMAL2,
CTDP1, CREB3, BOP1, ENOPH1, FEM1A, CFAP52, NCKAP1, EPHA3, FAM149B1, RNFT2, COA5, CDC25B, PCK2, MYO9B, IL27, MPV17, PXDN, SLC3A2, MTFP1, PRLHR, FAM124A, SAMD4B, TRIM38, CTSG, CDCA2,
APEX1, AFG3L2, PSPH, TRPM8, YPEL1, STX11, COBLL1, RHBDF1, TM9SF3, ARF1, LRFN4, ZMAT2, UBE2Q1, GSTM2, SLC17A4, CD40LG, PRPF6, LUZP2, LHFPL1, BIRC7, KDELR1, PTPN23, PODN, DSC3, TSPAN13,
RARG, NEIL3, SIGLEC10, MED24, SEC16A, SMARCA2, TPD52, PTGES3L, FETUB, ADAM7, CAMK1, KRT82, DNAH5, GIMAP4, ACTR1B, LRWD1, OCRL, ATP5IF1, SKIC8, ZNF319, KRI1, CCDC39, ZBTB10, OLA1, LRRC2,
VSIG8, PTRH2, CCN3, IGFBPL1, TMEM44, USP10, SNX10, EPHA5, FIMP1, PRDM10, GMPR2, LETM2, DDHD2, DDX54, ABCA8, NUCKS1, PHYHIPL, LACTB, UBL4B, RASAL1, PXMP2, SLC35A1, FTSJ3, TRIM56, DPCD,
BCDIN3D, XPOT, HORMAD2, PTPN6, PARD3B, SLC25A36, LNX2, SERPINI1, GNA12, EFR3A, PRR23A, ROGDI, RXRB, APBB1IP, ATG12, ZC3H11A, WDSUB1, PSMD2, SRARP, NEDD8, PBX2, KCTD14, SLC8A1, CEP95, SOX6,
DIS3L2, PLXDC2, CPT1C, MRPL55, PTCRA, TUBA1B, YME1L1, SERPINB4, NUB1, DDX42, MRPL57, HSPBP1, AVPR2, MYH11, ACOT1, CBX3, MVP, ADCY8, RNF181, KCNN4, FERD3L, DUSP4, HIC1, PTH2R, NOL10,
PRSS22, TMEM121B, USP1, TOB1, HAUS2, BCL2L11, OGA, CEP170B, SEC22A, PGM2L1, DHDH, TRARG1, PDE11A, GALNT18, C16orf96, P2RY6, ASTL, HOXC13, CCDC169, ENTREP2, TMEM255B, PRNP, CREB3L4, MICU2, TFDP1,
IL1RAPL2, EHHADH, WDR18, ARSB, TBC1D19, DIO3, FBXO45, SLC27A5, EPS8L3, DRP2, ADGRA1, SENP8, PTPRG, LILRB3, TRPV6, CTRB2, ANAPC16, FSD2, EMC2, FBXL6, NOAZFP, CASP3, ATG10, CLDN9, XRCC6,
EXOSC6, HHIPL2, SBF1, ATP10A, IDH3A, DDX10, SLC9A4, GPR21, CYB561, CNTNAP3, RPH3AL, LARS1, CENPH, PLCH1, CD300LB, GRIK3, ZNF280B, C5, AASDH, ST3GAL5, PRKAA2, ZSWIM8, POC1A, DSTYK, GSTK1,
TOGARAM2, PSMD11, FANCG, KIF27, API5, PDK1, PIGW, MDH1, LRRN4, FBF1, BRD9, MSC, DHX36, CLDN6, ENTR1, ZNF512B, CCNY, SNX5, ATAD1, KIF2A, BARX2, WARS1, ZC3H12A, ANKRD46, PTX3,
PPP2CA, MED30, PCNX4, DOHH, MPP2, DPPA2, ZC3H14, AGBL4, GCC2, NTSR1, MINDY2, GATB, EIF3G, STAG1, LCLAT1, HTR1A, XPO7, USP15, RADX, TMEM245, ODAPH, NFATC4, ERICH3, GPKOW, FLVCR1,
CHMP1A, DCBLD2, DCC, NUAK1, FBRS, KLF5, MTA1, MDP1, ADGRG2, MAN2B1, DSC1, PPP1R3B, LRRIQ1, PHYHIP, LMBRD2, ATP6V0D2, SELENOT, MAPK8, NME4, EDAR, MAP10, TGFBRAP1, FBXL5, NAA15, ANKZF1,
GLOD4, CLINT1, ZC3H18, SLC51B, L3MBTL3, WARS2, POLA2, ZNF428, IFT22, YJU2, FHIP1B, RGS3, SREBF2, GPD2, LTF, XKR5, FOXN2, GINS3, ZBTB26, RNF25, SPMIP8, RBFA, MSL2, TMEM177, PTEN,
NCOA2, DIMT1, CCDC73, UCHL5, MCEMP1, TMEM144, TPM3, TEX38, FNDC4, RPL3L, CENPB, FSTL3, CHEK1, ALG3, TIMM44, VAMP4, MED20, FYB2, ZNF239, SPRY1, CKAP2, LYAR, KLHL42, SLC34A3, SKIC3,
ORC4, CDK5RAP3, SHMT1, APH1A, BKGD, ERCC4, BTAF1, WDR13, CXXC4, ATP5MK, SAA1, SNX12, TXNDC15, H2AC25, BEND7, FKBP14, TENM4, CD207, FBXO41, ACVR2A, CTPS2, IL2RG, PTPRK, OSBP, DGLUCY,
RIPOR2, PCDHB14, CD2BP2, TBC1D7, LAMTOR1, RXRG, SLC6A17, C11orf58, RAB4B, DSN1, ADGRA3, STAMBP, ENSA, MYOG, ZNF281, SERTM1, TAFA2, CBLN4, TBL1X, GLIS1, SSTR1, ALAS1, SUPT5H, CDH10, HSPA1L,
OGFOD1, MYH3, BRI3, CAND1, EIF2AK4, SMARCE1, PRKCZ, CENPT, TEX264, DNAJB12, HS6ST3, RAB43, KLHDC2, DYM, DNAAF6, YIPF3, RIOX2, PURG, GABPB2, MDC1, PRKRIP1, MPG, FH, CHCHD6, RSF1,
BCL9, TTLL1, C6orf141, TIPE3, HM13, GID8, MMP3, MZB1, PTPRN2, FOXF2, PLPBP, PRRC2B, TARM1, RSPH6A, THRA, TGFB3, ETS1, UBN1, EXPH5, USH1C, C1orf115, GARIN1B, STRA8, RBCK1, LMBRD1,
HSD3B1, HERC2, CYRIB, RIBC2, IP6K3, JAZF1, PRPF38A, FAM90A1, ACP3, KANSL1L, CSTF3, CCDC182, MAP2K1, DNAJC28, LARP1, ING4, ALDH1L2, ARMH3, CYP8B1, TUSC1, FBXO22, PAWR, DCAF12, GON4L, SLC38A7,
GABRA5, ITIH1, ERF, CELF4, HERC4, PNLIPRP1, KPNB1, ENY2, FOXD3, PACS1, SIRT3, ZNF697, GOLM2, ECI1, TCEAL5, SOBP, SH3BP1, SH3BP4, MRPL40, OSBPL10, XKR7, PALM2AKAP2, SLC9A2, C1orf74, ZNF366,
EFHB, SPRED3, WWTR1, BMP4, RGS7BP, SIGLEC9, GDF5, DZIP1L, ZNF879, FZR1, MINDY4, AKAP11, COL7A1, PLXND1, CASP7, TEX26, ARL11, CCDC146, IRF2BP1, ANGPT1, DLGAP4, ROM1, C1QTNF4, SOCS2, DHX37,
SIX1, PCIF1, TMC6, NT5M, SPOUT1, SLC6A7, RRP12, MEA1, MYH14, FNDC3A, FAM81A, GPI, CLCN2, ERICH6, NFIX, CIMAP1D, CEP152, OFD1, NYAP1, ECSCR, OXR1, CRACR2B, SLC26A2, FGD2, CHURC1,
STRC, L3MBTL1, STK40, WDR1, SEC14L2, TMEM154, ARHGEF28, CLHC1, CFAP53, TMEM68, ATP13A3, GNPTAB, SLC30A1, LRRC8B, CALHM4, ZFP92, NIBAN1, PTGIS, ABHD6, MED10, LRRC32, DOCK3, ENDOV, DSTN, STUB1,
UBXN2B, VMO1, ADNP2, CPNE6, SSNA1, FMO4, SLC34A2, NFKBID, TWSG1, FDXR, SLC25A16, SRPX, RRP7A, PEX11A, HOXD1, DZIP3, PADI6, NOL11, SPINK5, TCF4, C1QTNF9B, OAZ3, CCDC22, BMP3, ZNF282,
LRRTM1, USP30, MALSU1, STARD7, CAV2, SLC19A3, PARP3, PDZD11, DGKK, THOC3, ZNF446, GAPDHS, NLN, SLAMF1, CCDC191, CAPN15, GEMIN8, HSD17B10, DCAF7, TMEM170A, QPCT, CCDC59, KPNA6, ATG4C, HOXB3,
UGT1A3, EGR2, ANKRD42, CD6, YKT6, IL16, OTUB2, LZTS1, MTR, SRBD1, SLC1A2, OTOL1, USP53, RAPGEF4, NTF3, LCN12, CIT, GRPR, FXYD5, REPS2, CCT2, SRMS, POMK, ARHGEF9, B3GAT1,
IL13, RCOR1, MLEC, RPS19BP1, TTYH3, CCN2, FBXL21P, FGF2, ADCK2, CEP250, ARSA, OSGIN2, GOT2, CALML5, DCAF5, BBIP1, INIP, PIGA, H1-0, RNF130, ZHX3, NXNL1, SPATA2L, RTN1, SHTN1,
CNNM4

Low expression (775):
DBNDD2, FXYD4, H3C8, ARRDC5, UBXN2A, CDKN3, ASB1, OR13G1, PKNOX1, NINJ2, FAM169A, BCL2L1, DYNLT2B, C11orf65, C14orf119, FHIP2A, PRC1, DDX19B, PLD5, ZYG11A, NPAS4, GADD45B, TEDDM1, PLIN4, FAM3B,
UPK3BL1, SPTSSA, SCG2, ATRAID, AVIL, RECQL5, CD82, GOLGB1, PLP2, PHACTR3, UBE2Z, HOXB4, LIMS2, OR6F1, TOMM20, VMP1, ASB9, SLC1A7, LIN7C, SUFU, CPSF1, CLEC14A, H2BC4, TRMU, MSANTD3,
GMNN, MAP6D1, LINGO4, ZNF205, TMC7, NPHS1, MRPS15, CCDC185, GALE, VWF, ADGRE5, ZNF276, NRIP2, PSMG2, GLP1R, CCNDBP1, RTL8C, EIF4G1, MEI4, SPESP1, REG1B, MKRN2OS, CTRL, ADGB, SIGLEC8,
HADHA, FRYL, DCLRE1B, OR2AG1, SPAG7, WDFY4, ZSCAN12, ITGB1, SMAD9, HAPLN2, PNMA3, KIZ, GRIP2, GSX1, FRS3, KCNE3, CAB39, PHB2, CD248, KMT5A, TGM6, SRPK3, BICRA, FCHSD1, RGS7,
PFN3, MYO1D, CACNA1C, GIP, UCK2, RAB11A, DLAT, EGR4, ARHGEF1, OR5AR1, COL11A1, ACYP2, LPIN1, RASL11A, CLEC10A, UTS2, LSAMP, TSR2, FOXD4, COA8, RASSF8, DHRS13, CCL11, FGF8, ERMP1,
LZIC, RRM2B, TRPM7, SCRN2, RPL14, TRIM50, KLC1, RAB21, DENND2B, ATP1B3, MAB21L4, PER3, SCRT2, GPAT3, PLCD4, KRTDAP, PNP, JAK3, SNX14, SLC27A4, CLEC4M, CHD4, DCSTAMP, DNMT3B, ADD1,
BBC3, PPP4R1, DOCK8, TNS2, FLT1, RSPO1, LCOR, SPATA33, MBNL2, PCDHB2, SLC39A13, DHDDS, TXNDC8, NOG, MARCHF3, KIF17, ARHGAP21, ATP5PB, RAD9A, POP7, CELSR3, ORMDL1, SAT1, GPRC6A, NCOA7,
CEP164, GLB1L, MUSK, NT5C3A, RARRES2, MOGS, KANK1, MYL12B, PKN2, DYNC1H1, ABHD4, ZNF605, DDC, BPNT2, NEFL, CSRP2, MSI1, ARL3, MCMDC2, IL40, KLF15, PTX4, SSRP1, RBM48, LRCOL1,
RTL3, MNS1, DDR1, PSEN1, TRNT1, ADAMTS10, ODAD1, PRDX5, ZNF579, LONP2, PLOD1, PARVB, PHEX, IL1B, BUB1B, LAMP2, GSTZ1, ARHGAP35, CDH5, FOXJ1, TIMM29, EFHC2, CLIC4, OASL, KLF7,
AP2A1, ARL9, SERINC5, EPPIN, SLC16A8, ZNF507, BANF1, PDHB, GPX1, TMX3, MST1, ID1, ZMYM5, ENPEP, ANTKMT, PIK3CA, MRPL20, LRRC20, SLC25A13, ZNRF4, SLC5A8, EXOC3L2, FBXO3, COL15A1, RBM5,
MARCHF8, ITM2A, RAB31, VAT1, FAM209B, TRIAP1, DRAXIN, TMCO1, TCP11X2, TMEM39A, RND2, CHMP4C, RAB8A, SNRNP48, ELOVL4, CSDC2, RBL2, GNB3, OSER1, OSMR, CFAP126, R3HDML, SLC26A3, SH2D6, ANXA1,
STOML2, F11, ABCD3, CYCS, SLC35A3, STX2, ZSWIM5, OR1B1, C6orf118, AMTN, SLC38A10, UQCRC2, ACTR5, ADAMTS5, TSPAN7, DNAJC5B, IQCJ, ZNF23, STRA13, SMIM14, GEMIN6, ALDH1A2, RAD51D, AUH, ITGAL,
SV2A, DCST1, TBX2, SKP1, FKBP9, DLEC1, AKNA, RIT1, ATG2B, PFDN5, DNAJC11, PPP1R27, LOC100129924, IL36B, NHERF2, SEPTIN4, ADGRF4, ENPP4, KLHL32, OR52H1, PARP12, NOL12, SNX3, PTAR1, CAPZB,
SRD5A2, RAB13, FASTKD3, RTRAF, GEM, AHR, PRPSAP2, MYO15A, IDH2, TULP3, ACBD3, TRAPPC11, MYO10, NOVA1, TPCN2, EOGT, PTTG1IP, PAPPA2, SLC4A9, RIC8B, GNG3, CHRNA3, UFC1, TPMT, HADHB,
SHLD1, NPEPL1, TDRD1, CFH, ARL2BP, NDUFA1, GP2, EPRS1, GIGYF2, IL4I1, USP39, MOSMO, KANK3, SLC30A9, NFYC, EN1, WBP1, SORBS3, DNM3, ERG, PLEKHH2, NCOA4, PIK3CG, HABP4, RCAN2,
GGA2, SNRPA1, TCHP, ZFHX4, ARHGAP36, RNF113A, RAB5A, SERPINB7, NDE1, MMGT1, KRT31, RHOBTB3, PRDM11, FAM234B, BMP6, PADI2, ABCA2, CCP110, SNRPN, ZNF687, TMEM41B, OR1J1, MAP7, EEF2KMT, DCP1B,
DNMT3A, SMARCAL1, CEACAM19, RPE65, TMBIM1, RGS5, HDAC8, OSBPL9, TCIRG1, GABRG1, KLRD1, TJP1, EOMES, CALCRL, TRIP4, CFAP95, COL11A2, KPNA7, MIDEAS, ZFHX3, NFAT5, MMEL1, MRPL1, DTD1, PSAT1,
LARGE2, GK2, PUF60, SLC35F2, COL12A1, ACTR1A, PRLR, PAPLN, RIIAD1, SGO2, ABCA4, OR10C1, BTBD1, MYOM2, SCN10A, DAAM1, ANKFN1, TAFA4, TMPRSS11A, MYH10, IMPDH1, NR1H2, FCAMR, OR7A17, PROM1,
PRSS21, SALL4, GRAP, SRP72, ZNF516, KLF2, PIKFYVE, GSTP1, ITIH5, HTT, FGF18, TNFAIP6, SCAMP1, LTBP3, NUP93, PHF2, ZNF692, ZBTB1, GPR65, RNF216, KAT2B, SLAIN1, SLC35E4, SNRNP35, ITGAV,
CHRNE, NDUFAF8, ISCU, MPST, MROH7, ZIC3, TARS2, UGT3A1, TTC16, GRK5, PHACTR4, BCL2, LINGO3, KLK6, OTP, IER3IP1, RBM27, ALDH1L1, DLL1, ETNK1, NUDT4, MUM1, SFI1, KLHL31, TSPAN17,
TTC39A, SMG9, PHB1, MITF, LDB1, MYD88, ZNF454, RPS26, MARK4, ESD, SLC7A10, RMI1, THADA, ISL1, ATPAF2, FAM114A2, DYNC2I1, KLF1, PCDHA9, COX4I1, STAG2, SPRYD7, OR51T1, ITPK1, PLAAT1,
MED4, GPR75, PLEKHG6, PNN, FBXO24, ZC3H6, CTNNAL1, CACNG4, STON2, ING1, GPANK1, CCDC82, ISL2, AHCY, KBTBD3, TPRG1L, RPL5, ALMS1, IFNB1, RNF8, LRP2BP, TTYH2, UBXN7, NAV1, NAA25,
TUBGCP3, FAM221B, RNF103, CD93, ABCC4, UVSSA, MOBP, PLCE1, PDYN, GPHA2, PSTPIP2, SYDE1, TMEM184B, EPAS1, ARHGEF40, SPSB1, MED28, CERS4, CLEC5A, FAR1, FST, DNMT1, TARBP2, TXLNG, RDX,
TOP2A, ACRV1, ERICH1, PRIM1, NUP160, NRG3, PAPPA, NEU4, MXRA8, SEC24C, CYP27A1, TNFSF14, CLCF1, COX19, DNAH1, ANGPT4, CEP63, TMEM250, RPL8, HES2, SIPA1L2, ADAMTS1, AVPI1, ZBTB12, PCGF6,
TM4SF1, ALX1, AFAP1L1, PIGP, MXD3, RAG2, GAL3ST1, TSLIG3B, AHNAK, TDRD7, DNAJC15, RPL24, KCTD10, HAUS1, MMP1, ANKMY1, KIF13A, CACUL1, ZNF251, TMEM243, NFATC1, SLC5A9, RPL13A, ZNF775, COPA,
FCHSD2, AVP, SHOX2, C14orf39, SLC9A8, RMP64, S100A3, NBR1, SYMPK, RPS14, OLIG1, PAPSS1, UBAP2, GPR37L1, SLC30A10, PLCB4, CHAT, MTHFR, UBE2J1, OOSP2, BMF, RNF133, PITX1, ZAN, CD14,
UBE2O, TMOD1, CASR, CYP2S1, C16orf78, PCOLCE, E2F6, SAMHD1, SOX10, LRRC36, PTGDR2, TREML2, CMPK2, SRD5A1, RPL4, TRIM14, DIAPH3, ENPP2, HFM1, TTC27, DNAJC18, SNUPN, BMX, MTOR, SMAD1,
FABP4, INTS1, SERTAD4, PRCC, CORO1C, SLC9A1, SFR1, HPN, HEPACAM2, ENKUR, S100A6, OR6S1, RPL6, B3GALT5, CTC1, OR10J5, ZBTB5, SYK, ITPKB, NSDHL, SPIC, CENPP, TTPA, PIR, CFAP263,
ATP1B1, ATP1A4, IAH1, PEX6, DNAAF19, UBE2V1, ATPSCKMT, RAP2C, MAP3K10, C5orf15, GML, DNAH12, RP1, ZFX, OR8I2, CEP43, ITIH2, SMARCD3, CPT1A, LPAR1, INKA1, ANGPTL6, TEX46, CGAS, ABCC10,
KCNK16, DERL3, HAND1, ZNF592, FIGN, TROAP, IMPG2, LPAR6, KCNJ10, SLC34A1, HILPDA, PLEKHA8, FSIP2, DENND4B, ZNF827, CDCP1, UBXN10, ZC4H2, LOC100132146, DRD2, NPC2, ATP23, ZSCAN29, MRPS9, EVA1A,
LGI3, RARS1, CLUH, PIGS, LEPROT, ADGRF5, TRPM3, SVIL, SS18L2, GTF3C6, H2AZ1, KCTD15, CYP2J2, P2RX6, CSRP1, ADCYAP1, HIRIP3, TMEM52, METTL16, DOCK10, CTSW, SHOC1, OR2B11, BBS5, LY6D
